magnesium ion transport from cytosol to endoplasmic reticulum
Drosophila melanogaster, Gene Ontology annotations

The directed movement of magnesium ion from cytosol to endoplasmic reticulum.

Identifier: GO:0160176
Parent terms: is a cytosol to endoplasmic reticulum transport; is a magnesium ion transmembrane transport
Aspect: biological process
Evidence codes: IBA biological aspect of ancestor

Genes annotated directly (1):
- l(2)k05819 (lethal (2) k05819): involved in, IBA
